Compound: 1,3-Dinitrobenzene
Species: Homo sapiens
Database: DSigDB
Evidence: text mining of abstracts

Genes named with it (2):
- IL10 (interleukin 10): PMID 23494123, 20011066, 21078903, 20028812, 20044996, 23415610
- MPO (myeloperoxidase): PMID 22144769, 21354356, 19886745, 20044996, 24637969, 23415610
